Organism: Homo sapiens
Source: Probes & Drugs

Targets (4):
- PTGER3 (prostaglandin E receptor 3): partial agonist; biochemical pActivity 7.25
- PTGER4 (prostaglandin E receptor 4): agonist; biochemical pActivity 9.2; cellular pActivity 8.8; drug target
- PTGER2 (prostaglandin E receptor 2): agonist; biochemical pActivity 6.2
- PTGER1 (prostaglandin E receptor 1): agonist

Compound: RIVENPROST
